# autosomal recessive cutis laxa type III

Organism: Mus musculus
Source: Alliance of Genome Resources disease annotations
Evidence codes: IEA electronic annotation

A cutis laxa characterized by a progeria-like appearance, ophthalmologic abnormalities, large and late-closing fontanel, joint hyperlaxity, athetoid movements, hyperreflexia, growth retardation, intellectual deficit, developmental delay, corneal clouding, and cataract.

Associated genes (1):
- Aldh18a1 (aldehyde dehydrogenase 18 family, member A1): implicated via orthology, IEA based on ALDH18A1 (Hsa)

Further genes annotated to more specific terms (1):
Pycr1

Identifier: DOID:0070143
Synonyms: corneal clouding, cutis laxa, mental retardation; cutis laxa, corneal clouding, and mental retardation; cutis laxa-corneal clouding-intellectual disability syndrome; De Barsy Moens Diercks syndrome; De Barsy syndrome; progeroid syndrome of De Barsy
Parent terms: is a intellectual disability; is a syndrome; is a Autosomal Recessive Cutis Laxa; is a Corneal Opacity
Child terms with annotated genes: autosomal recessive cutis laxa type IIIA (1); autosomal recessive cutis laxa type IIIB (1)
